Organism: Homo sapiens
Source: ChEA3 tissue library, osteoblast
Content: genes co-expressed with the factor in samples of this tissue

Co-expressed genes (300):
BNIP3P39 IGKV3D-7 IGLVV-66 RP11-1030E3.2 RP11-408A13.2 RP11-790J24.2 ZNF847P C1DP3 CTC-512J14.1 FTLP19 OR13C9 RAC1P8 RP11-97I14.1 RP3-508D13.1 ADGRG7 OR13C1P RPL7P4 STH GPR33 UBL5P4 RPL19P1 BUD31P2 HSPE1P7 MIOXP1 RPL23AP40
CRB3P1 RP11-216P16.4 OR52N3P CTD-2183H9.3 AC016717.1 HMGN1P28 RP11-967K21.2 RP11-775L16.1 FOS OLR1 MTND4P29 CSTP2 RP11-10A7.1 RP5-933K21.2 TINAG MARCO SLITRK6 RP11-1396O13.22 RP11-59K5.1 RSL24D1P2 ATP1A2 PGGT1BP2 ADAMTS17 UNC5D USP8P1
EDDM3A LAMP5 IFNA16 RP1-102E24.9 FAM90A14 COL11A2 GJE1 ZMYND15 CTBP2P5 RP11-216P16.7 NPM1P4 GRIK1 OR4F28P DIO2 TDRD6 RP11-486M3.2 GTF2IP22 RP13-346H10.2 BX255923.2 RP11-70F11.2 NFKBIZ NR4A1 UBL4B RP11-175G14.2 DNAJA1P5
TACC1P1 ALG1L5P CXCL16 AC132008.1 RP11-815I22.1 RP11-331H13.1 FAM131B RP11-366M4.12 RP4-791K14.2 UROC1 ACOT12 NTRK2 MTCO3P2 LEPR KB-1582A10.1 SEPTIN10P1 EGR1 RP11-813P10.2 KCTD12 GNAL BTLA RP11-146E23.2 USP9YP10 FNDC1 RP11-713P14.1
RPL23AP91 VN2R1P SMIM23 AC008155.1 CLCN1 OR9N1P ZNF859P SETD6P1 RP1-49C23.1 VWC2L RPS3AP53 RP11-719C20.1 AMY2B INS-IGF2 OLFML2A KRTAP20-1 RP11-96C23.11 SULF2 ADAMTSL3 RP11-569A2.2 ANK2 AC112198.1 OBP2A RP11-468O2.1 RNFT1P2
GNG5B BMS1P3 OR8R1P TPRX2 AC092159.1 MTND4LP16 RIMS3 IGF2 KRT16 NPR3 RSL24D1P11 KCNA4 RP1-37N7.6 PCARE AC087499.4 SMTNL2 GPR20 GPR37 RNF6P1 FLRT2 FAM90A10 KRT86 RP11-310H4.6 FAM13C CKAP2P1
SGK2 PSAT1P3 RP11-486M3.3 EIF4A1P6 NKAIN2 RGS11 SDAD1P2 PRELID1P4 RP3-369A17.6 SRGAP2B SUMO2P15 RP11-317B3.2 ZC3H12B AC005534.6 GAS1 RP11-753C18.8 DUX4L51 LCMT1 RPS3AP14 TTYH2 DOK6 RP11-758I14.3 RP11-640N20.1 MPPE1 KIAA0319
FHDC1 OR8T1P ADAMTS5 OR7E89P PCSK2 FAM25C RPL34P21 KLHDC9 BTG2 C5 RP11-290O12.1 ENTPD8 IGFBP5 BTNL10P TMEM169 HSPE1P22 TUBBP6 RPL15P21 HMGB3P7 TDO2 DRC11 RP11-434C1.5 RP11-462L8.2 SEMA3B GAPDHP42
SPACA4 CHMP1B GUSBP1 SGCG PKMP3 ABLIM1 BICD1P1 SLC35A1 OR7E14P PHB1P20 CFAP70 RASSF2 YBX1P5 MTND4P13 CRIP3 LHCGR FGF7 TECRP2 RP11-534I8.1 AC006509.7 IGF1R FMOD STRCP1 CYP4X1 PIWIL4
CTB-16J4.1 CTD-2290C23.2 LMBRD1 FAM27E2 SLC12A1 RP11-364M6.1 RP11-389C8.1 OFD1P4Y C6orf89 ALB CHRD SORCS2 KLHL13 KRT87P NPM1P49 PCDHGB7 GALNT12 RPL12P47 FGFR3 DTHD1 LTBP4 OR7E29P DLG2 GUCY1B1 LY75
SIK2 RP11-1070A24.1 RP11-452D12.1 OR2C1 CRISPLD1 NUP210P3 MTCYBP19 IL18R1 PLXNA4 LAMTOR3P2 RBMS1 DCN DPP3P2 ALX3 RP11-58H15.3 ARHGEF37 OR2F2 LEPROT EPHX1 BIVM GMNC DISP1 RPL6P8 GSTA8P NAB1
USP25 ARHGAP5 MYOC PPP1R2P4 GAGE10 RP11-160H12.3 MEIS3P2 RAVER2 ANGPTL1 ABCA8 RP11-259P15.4 RADIL ZNF880 ZNF540 RPL21P43 RP11-603B24.1 SLC4A4 SELENBP1 TRAM1 GOLGA8CP TREX2 ARHGAP21 FBXL7 C1DP4 CNTNAP4

Transcription factor: PTF1A (pancreas associated transcription factor 1a)
